Organism: Homo sapiens
Source: miEAA, miRPathDB GO Biological process mature

microRNAs (1):
hsa-miR-433-5p

microRNA set: response to thyroid hormone
